# peptide histaminyltransferase activity

Organism: Rattus norvegicus
Source: Gene Ontology annotations
Aspect: molecular function
Evidence codes: ISO sequence orthology; ISS sequence or structural similarity

Catalysis of the reaction: histamine + L-glutaminyl-[protein] = 5-histaminyl-L-glutamyl-[protein].

Genes annotated directly (1):
- Tgm2 (transglutaminase 2): enables, ISS; ISO

Identifier: GO:0120299
Parent terms: is a acyltransferase activity, transferring groups other than amino-acyl groups
